Organism: Homo sapiens
Source: CellMarker 2.0
Tissue: Lung
Condition: Non-small Cell Lung Cancer

Marker genes (1):
- CCR7 (C-C motif chemokine receptor 7): experiment (PMID 30977778)

Cell type: Effector CD8+ T cell, Lung, Non-small Cell Lung Cancer
Cell Ontology: CL:0001050
Papers: Hyperprogressive disease during PD-1/PD-L1 blockade in patients with non-small-cell lung cancer. Annals of oncology : official journal of the European Society for Medical 2019 (PMID 30977778)
